# MutSbeta complex binding

Organism: Canis lupus familiaris
Source: Gene Ontology annotations
Aspect: molecular function
Evidence codes: IEA electronic annotation

Binding to a MutSbeta mismatch repair complex.

Genes annotated directly (1):
- MCM9 (minichromosome maintenance 9 homologous recombination repair factor): enables, IEA

Identifier: GO:0032408
Parent terms: is a mismatch repair complex binding
